Organism: Sus scrofa
Source: Gene Ontology annotations
Aspect: molecular function
Evidence codes: IEA electronic annotation

Genes annotated directly (1):
- CD4 (CD4 molecule): enables, IEA

GO term: interleukin-16 receptor activity
Combining with interleukin-16 and transmitting the signal from one side of the membrane to the other to initiate a change in cell activity.
Identifier: GO:0042012
Synonyms: IL-16 receptor activity; IL-16R
Parent terms: is a cytokine receptor activity
